# Lymphoma_Zhao10_21genes

Organism: Homo sapiens
Source: GeneSigDB
Tissue: Lymphoma
Study organism: Human
Platform: miRNA Array
Source paper: PMID 20086245, Table2b1

Table 2b. Up-regulated (at least 1.5 fold change) miRNAs in Mantle Cell Lymphoma

Genes (20):
- MIR124-1 (microRNA 124-1)
- MIR155 (microRNA 155)
- MIR17 (microRNA 17)
- MIR210 (microRNA 210)
- MIR302C (microRNA 302c)
- MIR323B (microRNA 323b)
- MIR325 (microRNA 325)
- MIR326 (microRNA 326)
- MIR328 (microRNA 328)
- MIR342 (microRNA 342)
- MIR345 (microRNA 345)
- MIR361 (microRNA 361)
- MIR362 (microRNA 362)
- MIR367 (microRNA 367)
- MIR369 (microRNA 369)
- MIR372 (microRNA 372)
- MIR373 (microRNA 373)
- MIR374A (microRNA 374a)
- MIR375 (microRNA 375)
- MIR433 (microRNA 433)
